# regulation of MAP kinase activity

Organism: Homo sapiens
Source: Harmonizome dataset GO Biological Process Annotations 2025
Set type: biological process
Association: gene-biological process associations from curated gene annotations
Measurement: association by literature curation

Any process that modulates the frequency, rate or extent of MAP kinase activity. (Gene Ontology, GO_0043405)

Genes (74):
ADAM9 ADIPOQ ADRA2A AGXT APOE CD24 CD300A CDK12 CDK5RAP3 CRIPTO3 DAB2IP DEFB114 DIRAS1 DIRAS2 DRD4 DUSP12 DUSP7 EDN1 EDN3 ELANE ERBB2 EZH2 FGF1 FGF13 FGF16
FGF18 FGFR1 FLT1 FLT3 GH1 GHR GSTP1 HGS HRAS HYAL2 IL1B IL34 INPP5K INSR IRAK3 KSR1 LRRK2 LYN MST1R NEK10 PAQR3 PDCD10 PDGFA PDGFB PDGFRB
PIK3CG PIK3R5 PIK3R6 PLA2G1B PTPN1 PTPRJ RASGRP1 RGS14 RGS2 ROBO1 S100A12 SNF8 STK38 TENM1 THBS1 TLR4 TNF TNFSF11 TPD52L1 TRIB1 TRIB2 TRIB3 TSG101 UCHL1

Link: http://amigo.geneontology.org/amigo/term/GO:0043405
